cytosine metabolic process
Candida tropicalis MYA-3404, Gene Ontology annotations

The chemical reactions and pathways involving cytosine, 4-amino-2-hydroxypyrimidine, a pyrimidine derivative that is one of the five main bases found in nucleic acids; it occurs widely in cytidine derivatives.

Identifier: GO:0019858
Synonyms: cytosine metabolism
Parent terms: is a pyrimidine nucleobase metabolic process
Aspect: biological process
Evidence codes: IEA electronic annotation

Genes annotated directly (1):
- FCA1 (cytosine deaminase): acts upstream of or within, IEA
